GO term: positive regulation of torso signaling pathway
Species: Drosophila melanogaster
Database: Gene Ontology annotations
Description: Any process that activates or increases the frequency, rate or extent of the torso signaling pathway.
Identifier: GO:0120176
Parent terms: is a positive regulation of signal transduction; is a regulation of torso signaling pathway
Regulates: positively regulates torso signaling pathway
Aspect: biological process
Evidence codes: IGI genetic interaction

Genes annotated directly (2):
- Src64B (Src oncogene at 64B): involved in, IGI with Raf PMID:18494562
- 14-3-3zeta (14-3-3zeta): involved in, IGI with Ras85D PMID:9374412
